peptide amidation
Rattus norvegicus, Gene Ontology annotations

The posttranslational conversion of C-terminal glycine-extended peptides to C-terminal alpha-amidated peptides. Occurs to over half of all peptide hormones to give bioactive peptides. This is a two step process catalyzed by a peptidyl-glycine alpha-hydroxylating monooxygenase and a peptidyl-alpha-hydroxyglycine alpha-amidating lyase. In some organisms, this process is catalyzed by two separate enzymes, whereas in higher organisms, one polypeptide catalyzes both reactions.

Identifier: GO:0001519
Parent terms: is a peptide modification
Aspect: biological process
Evidence codes: IDA direct assay; IEA electronic annotation; ISO sequence orthology

Genes annotated directly (1):
- Pam (peptidylglycine alpha-amidating monooxygenase): involved in, IDA PMID:10079066; IDA PMID:2999151; IDA PMID:36880254; IEA; 1 more
